# macrocytic anemia

Organism: Homo sapiens
Source: DISEASES (Jensen lab), knowledge channel; confidence from 1 to 5

An anemia that is characterized by the production of abnormally large red blood cells and mean corpuscular volume (MCV) (more than 100 fL).

Genes annotated directly (2):
- AMN (amnion associated transmembrane protein): confidence 5, MedlinePlus
- CUBN (cubilin): confidence 5, MedlinePlus

Further genes annotated to more specific terms (4):
hsa-miR-145-5p, SLC19A2, RPS14, hsa-miR-146a-5p

Identifier: DOID:2361
Synonyms: macrocytic anaemia; macrocytic anemias
Parent terms: is a anemia
Child terms with annotated genes: chromosome 5q deletion syndrome (3); megaloblastic anemia (3)
